Organism: Homo sapiens
Source: Probes & Drugs

Targets (5):
- TREH (trehalase): biochemical pActivity 4.12
- PDGFB (platelet derived growth factor subunit B): biochemical pActivity 6.0
- GAA (alpha glucosidase): biochemical pActivity 5.71
- LACZ: biochemical pActivity 5.37
- PNP (purine nucleoside phosphorylase): inhibitor

Compound: PD007012
